Neuronal acetylcholine receptor beta-4 (CHRNB4)
Therapeutic Target Database, clinical trial target

Gene: CHRNB4
Synonyms: CHRNB4; Beta-4 nAChR
Class: Neurotransmitter receptor
Function: After binding acetylcholine, the AChR responds by an extensive change in conformation that affects all subunits and leads to opening of an ion-conducting channel across the plasma membrane.

Drugs by highest clinical status
Phase 3: CYTISINE (inhibitor)
Discontinued in Phase 2: SIB-1553A (agonist)
Terminated: HOMOEPIBATIDINE (inhibitor)
Investigative: 18-Methylaminocoronaridine (inhibitor); 15-nor-18-Methoxycornaridine (inhibitor); 2-Acetylaminoethyl 18-methoxycoronaridinate (inhibitor); N,N-Dimethylaminoethyl 18-methoxycoronaridinate (inhibitor); 2-Methoxyethyl 18-methoxycoronaridinate (inhibitor); 2-Hydroxyethyl 18-methoxycoronaridinate (inhibitor); 18-Dimethylaminocoronaridine (inhibitor); 18-methoxycoronaridinate 2-Hydroxyethylamide (inhibitor); 18-methoxycoronaridinate 2-methoxyethylamide (inhibitor); GCCSNPVCHLEHSNLC* (inhibitor); (2S,3S)-2-Phenyl-3,5,5-trimethylmorpholin-2-ol (inhibitor); (2S,3S)-2-(m-Tolyl)-3,5,5-trimethylmorpholin-2-ol (inhibitor)
